Organism: Xenopus tropicalis
Source: Gene Ontology annotations
Aspect: biological process
Evidence codes: IEA electronic annotation

Genes annotated directly (1):
- dbt (dihydrolipoamide branched chain transacylase E2): acts upstream of or within, IEA

GO term: branched-chain alpha-keto acid decarboxylation to branched-chain acyl-CoA
The chemical reactions and pathways resulting in the formation of a branched-chain acyl-CoA by the oxidative decarboxylation of a branched-chain alpha-keto acid derived from L-leucine, L-isoleucine or L-valine. This pathway comprises a series of three reactions carried out by a multisubunit complex called the 'branched-chain alpha-keto acid dehydrogenase complex', even though branched-chain alpha-keto acid dehydrogenase activity describes only one of those reactions. The combination of the three reactions can be summarized as: 3-methyl-2-oxobutanoate + coenzyme A + NAD+ -> branched-chain acyl-CoA + CO2 + NADH. Specific substrates include 3-methyl-2-oxobutanoate (a transamination product of L-valine), (S)-3-methyl-2-oxopentanoate (a transamination product of L-isoleucine) and 4-methyl-2-oxopentanoate (a transamination product of L-leucine), which generate the products 2-methylpropanoyl-CoA, 2-methylbutanoyl-CoA and 3-methylbutanoyl-CoA, respectively.
Identifier: GO:0120552
Synonyms: branched-chain 2-oxo acid dehydrogenase system; branched-chain alpha-keto acid dehydrogenase system
Parent terms: is a carboxylic acid metabolic process; is a fatty-acyl-CoA metabolic process; part of branched-chain amino acid catabolic process
